Transcription factor: sax-3 (Protein sax-3)
Species: Caenorhabditis elegans
Database: TFLink, small- and large-scale evidence

Targets (1399):
asd-1, sre-23, nadk-2, mrpl-17, got-1.2, snrp-40.1, rpl-34, col-71, duxl-1, mom-1, clh-5, ppm-1.G, lin-28, mrpl-18, tufm-2, fbxb-85, pyk-2, gei-6, pqn-20, cyn-5, pap-1, ric-19, dnj-22, ift-43, fbxc-29,
rps-18, dhs-13, calm-1, ugt-20, klp-7, ccch-3, baf-1, nhr-193, spds-1, hpr-9, npp-8, klp-11, fkh-9, sph-1, frm-10, lin-5, nhr-57, chmp-7, lin-54, nhr-178, mdf-2, algn-5, marb-1, fbxa-24, atp-5,
cox-6B, sec-61.B, eea-1, sir-2.1, nhr-121, nkb-3, ogt-1, cJTB-like, W01C8.5, abhd-3.2, piga-1, tbg-1, rpn-9, oaz-1, tnt-2, rpl-39, arrd-18, gap-3, rpl-22, ant-1.1, jmjd-1.2, cdka-1, unc-108, sptl-2, cyn-3,
spc-1, pxf-1, aqp-9, ipgm-1, ergi-3, mdt-19, jmjd-4, eel-1, tasp-1, nas-10, hgo-1, lin-15B, cyp-34A8, col-144, glit-1, kin-29, cdk-9, zig-1, eat-16, hrg-1, mtm-5, snt-4, xbp-1, drap-1, abcf-2,
lmtr-3, rocf-1, nprt-1, mrpl-15, flcn-1, arf-1, dhs-30, amt-4, gss-1, ints-4, cap-2, srv-7, gfat-1, mut-15, ska-3, mcrs-1, mel-26, ugt-26, fbxa-15, tag-280, mnk-1, mtx-1, dnj-11, exos-4.1, lin-46,
unc-37, tmed-10, unc-84, unc-116, dhhc-14, kel-3, pah-1, ifp-1, ptr-24, lev-9, ufd-3, nhr-237, dnsn-1, apm-1, dpyd-1, sax-1, ran-5, app-1, mtl-1, tim-1, ipla-7, ntl-2.1, mdl-1, dnj-19, ima-1,
fcho-1, rps-20, hrpu-1, eif-2Bgamma, his-24, spn-4, wapl-1, imp-3, nas-29, rhy-1, mep-1, usp-39, acr-2, pcrg-1, spp-3, imb-3, rpl-10a, cup-14, gln-3, vps-36, gadr-6, tlk-1, rbm-26, myrf-2, pccb-1,
act-3, pro-1, nspa-9, unc-7, ipla-3, dbt-1, drn-1, rpl-36A, ldh-1, cla-1, trpp-9, rpn-11, daf-1, maa-1, top-2, dmsr-4, suox-1, ldp-1, tomm-20, lin-59, cest-5.1, cdgs-1, egl-27, cyd-1, eef-1G,
taf-4, xdh-1, tre-1, clp-4, eaf-1, hsp-60, cpz-2, sgca-1, zip-2, mekk-3, nxf-1, hrpf-2, eor-2, his-72, knl-2, arf-5, cal-2, atgl-1, rpl-18A, paqr-2, dgk-2, mrps-12, rab-5, lin-66, atf-4,
mog-4, uba-2, hpo-9, serp-1.1, nhr-87, tag-340, hum-5, gcy-35, mif-4, srv-1, nhr-55, slrp-1, rbm-12, teg-1, eak-7, nhr-137, rpl-18, his-4, rps-6, pdi-2, isp-1, cdk-5, nipa-1, nlp-31, maco-1,
egg-5, rpl-9, rsu-1, cln-3.1, lbp-9, simr-1, chat-1, nhr-46, fum-1, scyl-1, nhr-97, sqv-8, prp-19, smgl-2, ndx-6, sym-3, oac-14, nhr-40, hmit-1.3, mec-6, nspe-8, lpin-1, snf-10, srz-62, rbr-2,
ife-2, num-1, sys-1, hgap-2, clec-265, aars-2, rbf-1, dld-1, nhr-31, unc-31, ret-1, alh-6, cpt-2, acin-1, ifbp-1, bra-1, nhr-255, rpl-35A, rps-12, cts-1, slc-17.3, snr-3, ric-7, bca-2, nac-3,
ugt-18, gst-5, supr-1, hyls-1, gst-33, fkh-7, phb-2, nhr-99, cyp-13A8, mpz-3, lin-14, tra-4, metl-1, vha-15, nrde-2, coq-3, mec-12, spcs-2, immt-1, rpl-12, rps-15A, rcor-1, pgp-6, spk-1, fib-1,
attf-3, sec-24.1, ubc-25, gex-3, cnp-3, rps-3, bud-31, gcy-33, agt-2, acer-1, gst-20, sft-4, asm-2, rheb-1, ife-4, aka-1, rpl-24, gas-1, taf-10, spe-39, gcc-1, his-1, pdi-3, ifet-1, hsp-1,
swt-4, cyc-1, let-526, his-2, kat-1, pigm-1, syx-5, attf-2, tba-2, phg-1, sdz-1, sld-2, unc-98, btf-1, lgg-1, mtm-3, rde-4, twf-2, pmt-2, tag-266, dlc-1, nspc-17, vbh-1, ptl-1, hrpk-1,
tyr-3, bre-5, nhr-32, riok-2, prcc-1, acp-5, nhr-1, eat-6, jnk-1, bag-1, sdc-1, tig-2, mek-5, ppk-3, pxd-1, rpl-14, ivd-1, tald-1, hrpr-1, mans-3, mre-11, rpl-11.1, hmg-1.2, pghm-1, rfc-4,
pqn-51, twk-5, ptr-6, mev-1, ubq-2, ubc-3, larp-5, dhc-3, col-38, nhr-142, kvs-3, hex-3, sms-2, nuo-2, skr-19, emb-1, rps-13, pbs-1, daf-19, ztf-3, elt-6, evl-18, cgh-1, ttc-7, rbm-39,
nhr-133, pdp-1, sec-3, nkat-3, ints-1, vps-45, cytb-5.1, atp-1, unc-76, ufbp-1, vab-10, sfxn-1.5, noca-1, ash-2, akt-2, dcn-1, isw-1, epc-1, pab-2, riok-1, atm-1, knl-3, lpd-7, unc-36, snu-66,
fmo-2, slc-25A37, lin-49, hyl-2, rpl-3, cyb-1, jkk-1, ltd-1, pinn-1, mrg-1, ceh-39, mrpl-40, ksr-2, fust-1, acs-13, pdhk-2, cup-2, rab-14, scc-2, cyp-33C6, spat-2, mdt-1.2, spp-1, iff-2, madf-11,
sar-1, fat-3, col-72, vang-1, wdr-23, rsf-1, pde-6, snr-4, fipr-17, pdi-1, kel-1, hsp-12.6, edc-4, cox-6C, lgg-2, ubql-1, tmbi-4, exoc-7, aakg-4, hrpa-1, C51G7.5, nhr-21, mcm-10, tag-267, lin-39,
ndk-1, haf-3, nol-10, ucr-2.2, nlp-34, dcs-1, alh-9, srh-16, tbc-1, unc-85, sax-2, dot-1.1, taf-12, nhr-135, gob-1, mvb-12, alh-5, dgat-2, kin-20, mes-2, atg-9, vha-9, micu-1, his-3, mars-1,
osm-11, slc-25A42, nhl-3, vpr-1, stc-1, zfp-1, pde-4, frg-1, rpl-28, ubc-6, farl-11, rsp-5, mbk-1, chc-1, coa-4, snpc-3.4, cpg-8, rpl-35, rsd-3, ced-5, hlh-11, rgs-6, islo-1, acs-17, dhs-25,
eef-1A.1, pes-5, atg9, ccch-1, inx-13, pek-1, gdh-1, scl-2, gex-2, pkg-2, ric-3, uggt-1, npp-22, lron-10, sec-23, pan-1, eef-1B.1, kin-1, lem-2, tag-96, hmg-6, clec-150, crh-2, ceclc-5, rpl-37A,
oga-1, zfp-3, idhg-1, rpsa-1, gst-43, rpl-23A.2, lsm-7, unk-1, egl-30, ubq-1, rab-3, aco-2, rde-8, mai-2, pola-1, jun-1, scpl-3, pafo-1, aars-1, sec-15, lst-5, cnk-1, chaf-2, adah-1, aagr-2,
ppm-1.H, ets-4, apa-2, cest-31, nhr-35, acs-19, erp-44.1, vdac-1, rps-8, bet-2, taf-6.2, ify-1, rsp-8, ung-1, srd-44, kgb-1, mig-5, gbh-1, pck-2, wwp-1, nuc-1, nhr-105, sec-61.G, unc-33, snap-1,
znf-207, cku-80, ints-9, dnc-1, egl-44, mrpl-55, idhb-1, lis-1, nra-2, aagr-1, pqn-59, ippk-1, lsm-1, cyn-1, rpl-8, gst-27, mpz-5, cpz-1, mrpl-49, dpy-27, wah-1, apt-9, gpi-1, dnj-12, clec-126,
acl-2, vha-8, ptrn-1, rad-51, tofu-1, pbo-6, cept-1, snx-1, nhr-43, aagr-3, unc-40, rund-1, btbd-10, trm-1, mlcd-1, mrpl-37, eas-1, tftc-1, ech-3, peb-1, rab-18, unc-49, gbas-1, ufd-2, arid-1,
calu-1, ima-2, ent-2, gfm-1, clec-41, btb-14, tag-281, szy-20, vwa-8, cpsf-1, ech-5, hxk-3, set-26, act-2, otub-2, dnj-9, lin-38, nhr-119, sup-1, sma-2, cccp-1, spr-1, ddp-1, sel-10, srpa-72,
tag-325, rpl-41.2, sem-5, upb-1, vha-12, dvc-1, sor-3, gcst-1, atf-2, rpl-31, vps-25, tdo-2, sco-1, nhr-42, amph-1, acy-3, sptf-3, alh-3, ida-1, lsm-6, wdr-46, rpl-36, pms-2, par-2, nhr-66,
gpc-2, ahsa-1, klp-4, sup-35, cdk-2, crh-1, plp-2, cct-7, hmg-11, mex-1, srh-76, rab-7, pgph-3, rpl-5, clsp-1, ech-2, enu-3.1, inx-12, spt-16, cash-1, bath-42, sea-2, aex-3, epn-1, grk-1,
tatn-1, lgc-31, snpc-4, unc-32, maph-1.1, nrd-1, tub-2, gpcp-1, hif-1, rsl-24D1, pnc-1, brc-1, fmo-5, pqbp-1.1, fic-1, drr-2, nhr-34, endu-2, sfxn-2, fkb-6, tag-353, ech-1.2, try-5, chk-1, fmo-4,
ahcy-1, rpa-2, ast-1, cmk-1, clec-115, dna-2, sym-4, vps-37, sucl-1, pqn-39, tbc-18, srh-2, evl-14, ddo-2, nhr-19, tmem-107, mak-1, kars-1, lin-10, lst-6, arp-11, mif-3, lin-9, ugt-49, seip-1,
fipp-1, icd-1, mrps-21, smr-1, dlk-1, cebp-1, nuo-1, chd-7, alh-1, ubl-5, rpt-2, wip-1, txt-19, syf-2, dad-1, fahd-1, ugtp-1, rpoa-1, mdh-1, dpy-22, vha-13, mrck-1, mocs-1, unc-115, sdc-2,
mrps-17, cct-6, fbxa-222, ipla-6, rps-21, bir-1, adss-1, nhr-60, tag-124, fbxa-90, nhr-85, lin-40, rps-27, nduf-2.2, sqv-3, moag-4, ipp-5, clec-57, rpn-3, sir-2.2, fbp-1, ppgn-1, tufm-1, sax-7, swp-1,
pmk-2, ucr-2.1, rpc-1, eif-2Bepsilon, rpn-5, vps-60, pcn-1, tbx-2, alh-13, npp-23, vig-1, mppb-1, cls-2, fau-1, cdc-6, ogdh-2, ubc-22, ccz-1, jhdm-1, cox-5B, acl-1, bmy-1, pqn-87, srh-89, atp-3,
pisy-1, mig-38, aps-1, txdc-12.2, col-147, algn-14, nurf-1, ceh-99, rps-24, cab-1, gpcp-2, rpl-21, ceh-38, smk-1, pqn-80, exos-2, gsa-1, mdt-26, dcaf-1, calf-1, lex-1, ntl-11, cbp-1, gfi-3, nol-56,
fipr-21, sec-16A.2, rpb-11, ran-4, arrd-22, ears-2, imp-2, col-2, rpl-7, tir-1, lig-4, rsp-2, timm-17B.1, cdo-1, aip-1, sri-5, lec-1, nac-1, pro-3, gta-1, scc-1, npp-14, pcm-1, rib-2, set-4,
clec-218, spp-18, gstk-1, gsy-1, rpl-11.2, prx-19, lpr-3, spe-46, atx-2, nhr-114, patr-1, vps-4, grld-1, ubc-7, enol-1, nid-1, gpa-7, pld-1, natc-1, mek-1, sec-61.A, hlh-30, din-1, tbc-14, rpb-10,
nfyc-1, mrps-7, ndc-80, apb-1, dnj-14, nhr-58, dpy-23, nhr-3, crt-1, rab-11.1, sta-1, zipt-9, hda-6, lin-53, snx-13, hsr-9, rps-19, ivns-1, eif-3.B, C51G7.1, agl-1, cyp-33C9, cpf-2, cdc-48.1, egl-3,
str-176, rpl-15, rbc-2, pbrm-1, ant-1.2, pde-12, pnk-1, cct-1, gtsf-1, lsy-12, xnd-1, wrt-3, bre-4, unc-62, egl-4, saeg-2, ile-2, let-721, rps-14, cox-4, rps-25, cpna-5, rpl-6, copa-1, rps-23,
ppm-1.A, nhr-104, toca-1, figl-1, exos-7, atgp-1, vem-1, cyn-7, ubc-21, ubxn-3, ints-2, par-5, zyg-11, nhr-122, gut-2, usp-3, slcr-46.3, nmat-2, tin-9.2, gst-42, hpo-18, athp-1, vps-33.1, madf-9, ppk-1,
pdi-6, ztf-13, chch-3, swsn-3, ced-9, ist-1, npp-18, eif-3.C, malt-1, zipt-1, moe-3, srr-10, ins-39, tbb-1, cept-2, rpn-13, atp-2, acdh-9, pfd-1, ltah-1.2, lit-1, mon-2, molo-1, cnt-1, cye-1,
cnnm-2, tars-1, sur-5, bath-36, fcd-2, rpac-19, wee-1.3, spp-14, rbd-1, mrpl-12, rpt-1, nasp-2, atfs-1, try-3, unc-112, hil-1, gpa-1, dli-1, lin-35, vps-51, sop-2, hsp-110, epg-7, puf-9, wts-1,
vhp-1, rskn-2, pqn-70, aha-1, cpr-4, clec-104, wht-3, tmed-1, hsp-90, nhr-68, orc-5, psf-2, utx-1, csb-1, wht-7, eif-3.E, htz-1, alg-5, sgt-1, gcn-2, act-1, dod-21, lact-4, klc-1, sbt-1,
mob-3, kbp-4, cup-4, hars-1, met-1, phm-2, rnf-1, clic-1, trm-2A, rsp-6, cyc-2.1, nhr-14, hrpu-2, cyn-10, timm-23, wve-1, dnj-28, rme-4, unc-60, tos-1, zak-1, akap-17A, cal-5, trap-2, myrf-1,
cpr-1, mdt-6, hphd-1, epg-8, hst-2, mboa-3, cbl-1, atf-6, nhr-48, set-21, let-70, atad-3, akap-1, rps-9, ubc-9, rpt-4, sto-4, tag-322, sqd-1, aipl-1, cam-1, rfp-1, ztf-7, mlk-1, epg-5,
efl-1, oatr-1, eef-2, tap-1, cebp-2, lmn-1, spt-5, tag-342, mab-20, unc-1, rgs-1, syd-2, hil-2, cyp-43A1, tsn-1, rga-1, swsn-1, sulp-1, acs-7, hat-1, mans-1, rbc-1, glb-32, srpa-68, aakg-5,
xbx-6, larp-1, rbg-1, rps-10, jtr-1, immp-1, aakb-2, ubxn-2, set-16, mcm-7, glo-4, unc-16, pgp-11, cec-1, npp-7, ctf-4, icl-1, pelo-1, taf-3, spr-2, daf-16, rgef-1, dagl-2, asb-2, lgc-25,
dpm-3, cdk-7, spp-8, adh-1, git-1, glc-3, sas-4, nhr-47, egl-21, plrg-1, bcat-1, rps-15, lec-2, usp-33, cyp-33C7, krr-1, cgp-1, fah-1, pqn-53, smcl-1, npp-15, prpf-4, aex-5, uev-3, best-1,
clc-1, pph-4.1, rpl-23, mcp-1, tppp-1, hinf-1, glb-22, mdh-2, ftt-2, rpl-7A, txdc-9, bigr-1, rsr-1, lin-23, metl-2, gmps-1, nhr-79, acy-1, rps-28, plpp-1.3, rpn-2, sec-12, gpx-5, dct-16, atg-2,
acs-14, hsp-3, sdha-1, pqn-21, alh-8, eef-1B.2, mpc-1, trap-3, hrpf-1, npp-3, smu-1, eif-3.D, act-4, sdz-35, zmp-2, nbet-1, uggt-2, mrpl-28, nhr-256, col-185, serp-1.2, pfs-2, ruvb-1, nsun-5, polh-1,
nfx-1, hint-3, lipl-5, icd-2, gpd-2, dnj-13, mrps-25, cct-8, rps-17, tsp-21, mboa-7, prp-8, srz-97, aat-3, pas-5, ekl-1, rps-3A, dus-2, sup-26, nep-26, daf-31, atg-3, ipla-2, ddx-17, sax-3,
cyp-33C8, epg-9, irx-1, unc-23, ajm-1, wdr-5.3, hmg-1.1, npp-12, pptr-1, cest-26, lin-7, nipi-3, tent-5, gpap-1, gmeb-1, ain-1, cul-3, jph-1, cfim-1, pcf-11, vha-1, acs-2, lfe-2, bli-6, pqn-71,
mrpl-45, fbxb-58, pabp-2, srh-17, smu-2, gbf-1, mtcu-2, hmgs-1, ppfr-1, rps-26, pals-31, ppm-2, pig-1, mctp-1, npr-23, nhr-49, ekl-4, dyn-1, unc-94, vha-16, maea-1, lpd-2, tns-1, mca-3, rsp-7,
paqr-1, rbg-3, rpl-4, ruvb-2, madf-3, snt-2, uev-1, rme-1, rps-29, rsp-1, lido-18, trpl-5, nhl-2, cel-1, mask-1, sftb-1, tcer-1, coa-3, cox-5A, dcap-2, clu-1, snr-1, arrd-8, nfya-1, sop-3,
hxk-2, enpl-1, rict-1, tag-65, pole-4, sti-1, cox-6A, cec-5, mab-21, vps-32.1, dnj-1, cdl-1, nape-1, cox-14, emre-1, panl-3, tom-1, rps-4, zyx-1, arrd-19, rps-27A, let-607, acs-11, eif-2gamma
